Organism: Homo sapiens
Source: TransmiR v3, ChIP-seq

Level 1: binding at a predicted promoter (383):
hsa-let-7a-3, hsa-let-7b, hsa-mir-1-1, hsa-mir-10392, hsa-mir-10393, hsa-mir-10394, hsa-mir-10395, hsa-mir-10396a, hsa-mir-10396b, hsa-mir-10397, hsa-mir-10398, hsa-mir-10399, hsa-mir-10400, hsa-mir-10401, hsa-mir-10522, hsa-mir-10523, hsa-mir-10525, hsa-mir-10a, hsa-mir-11181, hsa-mir-1179, hsa-mir-1180, hsa-mir-1184-1, hsa-mir-1184-2, hsa-mir-1184-3, hsa-mir-1205,
hsa-mir-1206, hsa-mir-1207, hsa-mir-12114, hsa-mir-12115, hsa-mir-12119, hsa-mir-12121, hsa-mir-12127, hsa-mir-12128, hsa-mir-12129, hsa-mir-12130, hsa-mir-12132, hsa-mir-12133, hsa-mir-12135, hsa-mir-12136, hsa-mir-1225, hsa-mir-1229, hsa-mir-1231, hsa-mir-1234, hsa-mir-1238, hsa-mir-124-1, hsa-mir-124-3, hsa-mir-1243, hsa-mir-1250, hsa-mir-1253, hsa-mir-1255b-2,
hsa-mir-126, hsa-mir-1271, hsa-mir-1272, hsa-mir-1273h, hsa-mir-1282, hsa-mir-1284, hsa-mir-1288, hsa-mir-1289-1, hsa-mir-1289-2, hsa-mir-129-2, hsa-mir-1301, hsa-mir-1302-10, hsa-mir-1302-2, hsa-mir-1302-3, hsa-mir-1302-9, hsa-mir-1303, hsa-mir-132, hsa-mir-133a-2, hsa-mir-135b, hsa-mir-137, hsa-mir-138-1, hsa-mir-146b, hsa-mir-1470, hsa-mir-149, hsa-mir-151a,
hsa-mir-153-2, hsa-mir-1538, hsa-mir-15a, hsa-mir-15b, hsa-mir-16-1, hsa-mir-16-2, hsa-mir-1825, hsa-mir-1843, hsa-mir-185, hsa-mir-190a, hsa-mir-1915, hsa-mir-193a, hsa-mir-193b, hsa-mir-195, hsa-mir-196b, hsa-mir-197, hsa-mir-1976, hsa-mir-204, hsa-mir-210, hsa-mir-212, hsa-mir-218-1, hsa-mir-218-2, hsa-mir-219a-1, hsa-mir-2355, hsa-mir-23b,
hsa-mir-23c, hsa-mir-24-1, hsa-mir-2467, hsa-mir-2682, hsa-mir-26a-1, hsa-mir-26b, hsa-mir-27b, hsa-mir-28, hsa-mir-3085, hsa-mir-3115, hsa-mir-3126, hsa-mir-3127, hsa-mir-3131, hsa-mir-3134, hsa-mir-3138, hsa-mir-3143, hsa-mir-3150a, hsa-mir-3164, hsa-mir-3178, hsa-mir-3180-1, hsa-mir-3180-2, hsa-mir-3180-3, hsa-mir-3180-4, hsa-mir-3180-5, hsa-mir-3183,
hsa-mir-3188, hsa-mir-3190, hsa-mir-3193, hsa-mir-3195, hsa-mir-3202-1, hsa-mir-320b-1, hsa-mir-320e, hsa-mir-338, hsa-mir-339, hsa-mir-342, hsa-mir-34a, hsa-mir-3610, hsa-mir-3613, hsa-mir-3616, hsa-mir-3619, hsa-mir-3621, hsa-mir-3648-1, hsa-mir-3648-2, hsa-mir-3649, hsa-mir-3650, hsa-mir-365a, hsa-mir-3661, hsa-mir-3664, hsa-mir-3665, hsa-mir-3678,
hsa-mir-3714, hsa-mir-375, hsa-mir-3908, hsa-mir-3915, hsa-mir-3917, hsa-mir-3919, hsa-mir-3921, hsa-mir-3927, hsa-mir-3935, hsa-mir-3941, hsa-mir-3975, hsa-mir-4251, hsa-mir-4296, hsa-mir-4297, hsa-mir-4304, hsa-mir-4320, hsa-mir-4322, hsa-mir-4326, hsa-mir-4439, hsa-mir-4440, hsa-mir-4441, hsa-mir-4442, hsa-mir-4464, hsa-mir-4466, hsa-mir-4473,
hsa-mir-4474, hsa-mir-4480, hsa-mir-4485, hsa-mir-4486, hsa-mir-4488, hsa-mir-4497, hsa-mir-4499, hsa-mir-449a, hsa-mir-449b, hsa-mir-449c, hsa-mir-4501, hsa-mir-4505, hsa-mir-4514, hsa-mir-4515, hsa-mir-4522, hsa-mir-4525, hsa-mir-4526, hsa-mir-4530, hsa-mir-4635, hsa-mir-4637, hsa-mir-4638, hsa-mir-4648, hsa-mir-4660, hsa-mir-4669, hsa-mir-4674,
hsa-mir-4677, hsa-mir-4678, hsa-mir-4681, hsa-mir-4683, hsa-mir-4684, hsa-mir-4692, hsa-mir-4696, hsa-mir-4697, hsa-mir-4709, hsa-mir-4712, hsa-mir-4714, hsa-mir-4724, hsa-mir-4728, hsa-mir-4731, hsa-mir-4733, hsa-mir-4734, hsa-mir-4740, hsa-mir-4742, hsa-mir-4743, hsa-mir-4744, hsa-mir-4746, hsa-mir-4750, hsa-mir-4754, hsa-mir-4757, hsa-mir-4760,
hsa-mir-4763, hsa-mir-4767, hsa-mir-4768, hsa-mir-4774, hsa-mir-4784, hsa-mir-4785, hsa-mir-4794, hsa-mir-4796, hsa-mir-4800, hsa-mir-4801, hsa-mir-4802, hsa-mir-483, hsa-mir-486-1, hsa-mir-491, hsa-mir-497, hsa-mir-5002, hsa-mir-504, hsa-mir-5089, hsa-mir-5188, hsa-mir-5189, hsa-mir-5190, hsa-mir-548ak, hsa-mir-548as, hsa-mir-548au, hsa-mir-548e,
hsa-mir-548f-1, hsa-mir-548f-2, hsa-mir-548f-3, hsa-mir-548f-5, hsa-mir-548n, hsa-mir-548s, hsa-mir-548v, hsa-mir-5572, hsa-mir-5579, hsa-mir-5584, hsa-mir-561, hsa-mir-563, hsa-mir-568, hsa-mir-5680, hsa-mir-5688, hsa-mir-569, hsa-mir-5692c-2, hsa-mir-5693, hsa-mir-5696, hsa-mir-5699, hsa-mir-5703, hsa-mir-5707, hsa-mir-574, hsa-mir-582, hsa-mir-585,
hsa-mir-595, hsa-mir-598, hsa-mir-603, hsa-mir-604, hsa-mir-605, hsa-mir-607, hsa-mir-6075, hsa-mir-608, hsa-mir-6080, hsa-mir-6081, hsa-mir-6083, hsa-mir-6084, hsa-mir-6089-1, hsa-mir-6090, hsa-mir-611, hsa-mir-6129, hsa-mir-613, hsa-mir-6131, hsa-mir-615, hsa-mir-616, hsa-mir-6165, hsa-mir-617, hsa-mir-618, hsa-mir-619, hsa-mir-620,
hsa-mir-624, hsa-mir-626, hsa-mir-634, hsa-mir-639, hsa-mir-641, hsa-mir-6501, hsa-mir-6504, hsa-mir-6505, hsa-mir-6511a-2, hsa-mir-6516, hsa-mir-6529, hsa-mir-657, hsa-mir-659, hsa-mir-661, hsa-mir-670, hsa-mir-6716, hsa-mir-6720, hsa-mir-6724-1, hsa-mir-6724-2, hsa-mir-6724-3, hsa-mir-6724-4, hsa-mir-6730, hsa-mir-6737, hsa-mir-6754, hsa-mir-6757,
hsa-mir-6759, hsa-mir-6760, hsa-mir-6761, hsa-mir-6763, hsa-mir-6765, hsa-mir-6768, hsa-mir-6770-2, hsa-mir-6773, hsa-mir-6780b, hsa-mir-6796, hsa-mir-6797, hsa-mir-6808, hsa-mir-6810, hsa-mir-6815, hsa-mir-6821, hsa-mir-6842, hsa-mir-6845, hsa-mir-6849, hsa-mir-6859-2, hsa-mir-6860, hsa-mir-6862-2, hsa-mir-6869, hsa-mir-6871, hsa-mir-6876, hsa-mir-6880,
hsa-mir-6881, hsa-mir-6886, hsa-mir-6892, hsa-mir-7-2, hsa-mir-708, hsa-mir-7109, hsa-mir-7110, hsa-mir-7112, hsa-mir-7156, hsa-mir-7157, hsa-mir-718, hsa-mir-765, hsa-mir-7703, hsa-mir-7845, hsa-mir-7854, hsa-mir-8063, hsa-mir-8065, hsa-mir-8073, hsa-mir-8082, hsa-mir-8085, hsa-mir-8089, hsa-mir-873, hsa-mir-876, hsa-mir-9-1, hsa-mir-9-2,
hsa-mir-921, hsa-mir-938, hsa-mir-939, hsa-mir-9718, hsa-mir-9851, hsa-mir-9898, hsa-mir-9899, hsa-mir-9903

Level 2: binding at a promoter supported by high-throughput data (577):
hsa-mir-181c, hsa-mir-1292, hsa-mir-4667, hsa-mir-6769a, hsa-mir-4721, hsa-mir-3200, hsa-mir-1293, hsa-mir-4804, hsa-mir-593, hsa-mir-580, hsa-mir-629, hsa-mir-1183, hsa-mir-346, hsa-mir-484, hsa-mir-6891, hsa-mir-4687, hsa-mir-6791, hsa-mir-3177, hsa-mir-139, hsa-mir-6799, hsa-mir-3609, hsa-mir-7106, hsa-mir-378d-2, hsa-mir-27a, hsa-mir-5008,
hsa-mir-6755, hsa-mir-1307, hsa-mir-6782, hsa-mir-548ao, hsa-mir-551b, hsa-mir-4647, hsa-mir-4688, hsa-mir-6837, hsa-mir-4657, hsa-mir-640, hsa-mir-6824, hsa-let-7d, hsa-mir-548c, hsa-mir-1237, hsa-mir-4671, hsa-mir-4257, hsa-mir-1256, hsa-mir-6775, hsa-mir-1254-1, hsa-mir-1200, hsa-mir-1181, hsa-mir-2116, hsa-mir-6893, hsa-mir-4695, hsa-mir-6734,
hsa-mir-1248, hsa-mir-548aa-2, hsa-mir-4781, hsa-mir-647, hsa-mir-30b, hsa-mir-6779, hsa-mir-760, hsa-mir-4666a, hsa-mir-6748, hsa-mir-5088, hsa-mir-922, hsa-mir-548d-1, hsa-mir-6764, hsa-mir-555, hsa-mir-140, hsa-mir-4787, hsa-mir-4523, hsa-mir-6728, hsa-mir-1182, hsa-mir-6827, hsa-mir-1286, hsa-mir-7-1, hsa-mir-637, hsa-mir-7108, hsa-mir-501,
hsa-mir-6767, hsa-mir-581, hsa-mir-320b-2, hsa-mir-6726, hsa-mir-500a, hsa-mir-8077, hsa-mir-6790, hsa-mir-4680, hsa-mir-3620, hsa-mir-450a-2, hsa-mir-6848, hsa-mir-6732, hsa-mir-6861, hsa-mir-550a-2, hsa-mir-4444-1, hsa-mir-1204, hsa-mir-6813, hsa-mir-551a, hsa-mir-5581, hsa-mir-3174, hsa-mir-6783, hsa-mir-1226, hsa-mir-502, hsa-mir-6882, hsa-mir-1224,
hsa-mir-548k, hsa-mir-4741, hsa-mir-3140, hsa-mir-1266, hsa-mir-1255a, hsa-mir-4639, hsa-mir-4504, hsa-mir-5094, hsa-mir-887, hsa-mir-548l, hsa-mir-1913, hsa-mir-4747, hsa-mir-548ac, hsa-mir-548t, hsa-mir-5001, hsa-mir-671, hsa-mir-3926-1, hsa-mir-6798, hsa-mir-4799, hsa-mir-1273c, hsa-mir-6776, hsa-mir-3194, hsa-mir-3691, hsa-mir-4795, hsa-mir-6877,
hsa-mir-4254, hsa-mir-4665, hsa-mir-4658, hsa-mir-1302-11, hsa-mir-7976, hsa-mir-4748, hsa-mir-6885, hsa-mir-4511, hsa-mir-940, hsa-mir-4782, hsa-mir-4654, hsa-mir-6819, hsa-mir-3155a, hsa-mir-3614, hsa-mir-4999, hsa-mir-6786, hsa-mir-4306, hsa-mir-586, hsa-mir-4775, hsa-mir-4449, hsa-mir-8066, hsa-mir-6874, hsa-mir-6857, hsa-mir-625, hsa-mir-548aw,
hsa-mir-1199, hsa-mir-601, hsa-mir-1244-1, hsa-mir-362, hsa-mir-1277, hsa-mir-1285-1, hsa-mir-636, hsa-mir-6512, hsa-mir-4690, hsa-mir-6889, hsa-mir-3064, hsa-mir-6770-3, hsa-mir-101-2, hsa-mir-578, hsa-mir-548aq, hsa-mir-6840, hsa-mir-4312, hsa-mir-7113, hsa-mir-92a-1, hsa-mir-96, hsa-mir-6802, hsa-mir-592, hsa-mir-4797, hsa-mir-326, hsa-mir-3198-1,
hsa-mir-4761, hsa-mir-554, hsa-mir-6124, hsa-let-7e, hsa-mir-3656, hsa-mir-6515, hsa-mir-548o-2, hsa-mir-92b, hsa-mir-33a, hsa-mir-658, hsa-mir-7843, hsa-mir-5697, hsa-mir-1278, hsa-mir-548al, hsa-mir-6836, hsa-mir-4753, hsa-mir-3679, hsa-mir-5192, hsa-mir-576, hsa-mir-6741, hsa-mir-4469, hsa-mir-6729, hsa-mir-761, hsa-mir-3162, hsa-mir-4500,
hsa-mir-4281, hsa-mir-3653, hsa-mir-183, hsa-mir-3197, hsa-mir-632, hsa-mir-3654, hsa-mir-6772, hsa-mir-3692, hsa-mir-4758, hsa-mir-6511b-2, hsa-mir-1281, hsa-mir-648, hsa-mir-23a, hsa-mir-4482, hsa-mir-6852, hsa-mir-766, hsa-mir-30d, hsa-mir-4317, hsa-mir-4777, hsa-mir-6781, hsa-mir-5587, hsa-mir-4424, hsa-mir-505, hsa-mir-6738, hsa-mir-6717,
hsa-mir-7855, hsa-mir-1302-4, hsa-mir-4676, hsa-mir-1322, hsa-mir-3940, hsa-mir-4766, hsa-mir-3132, hsa-mir-558, hsa-mir-941-4, hsa-mir-1227, hsa-mir-567, hsa-mir-6751, hsa-mir-4672, hsa-mir-3978, hsa-mir-6758, hsa-mir-8086, hsa-mir-30c-2, hsa-mir-1258, hsa-mir-564, hsa-mir-4453, hsa-mir-4803, hsa-mir-562, hsa-mir-148a, hsa-mir-378g, hsa-mir-548j,
hsa-mir-6862-1, hsa-mir-8064, hsa-mir-4701, hsa-mir-198, hsa-mir-6784, hsa-mir-6508, hsa-mir-4726, hsa-mir-575, hsa-mir-877, hsa-mir-3173, hsa-mir-6822, hsa-mir-3153, hsa-mir-196a-1, hsa-mir-4323, hsa-mir-3151, hsa-mir-22, hsa-mir-6858, hsa-mir-588, hsa-mir-1537, hsa-mir-107, hsa-mir-3160-1, hsa-mir-1247, hsa-mir-542, hsa-mir-1294, hsa-mir-609,
hsa-mir-3170, hsa-mir-18a, hsa-mir-6506, hsa-mir-762, hsa-mir-623, hsa-mir-6742, hsa-mir-6774, hsa-mir-3938, hsa-mir-182, hsa-mir-6509, hsa-mir-5687, hsa-mir-3135a, hsa-mir-3133, hsa-mir-6749, hsa-mir-4498, hsa-mir-6804, hsa-mir-3677, hsa-mir-4634, hsa-mir-5090, hsa-mir-1276, hsa-mir-6895, hsa-mir-5695, hsa-mir-5191, hsa-mir-7152, hsa-mir-6132,
hsa-mir-6789, hsa-mir-4263, hsa-mir-1268b, hsa-mir-5003, hsa-mir-7705, hsa-mir-3615, hsa-mir-8072, hsa-mir-6740, hsa-mir-5585, hsa-mir-6739, hsa-mir-24-2, hsa-mir-3618, hsa-mir-4479, hsa-mir-4749, hsa-mir-3191, hsa-mir-503, hsa-mir-4755, hsa-mir-590, hsa-mir-4655, hsa-mir-106b, hsa-mir-3973, hsa-mir-3652, hsa-mir-20a, hsa-mir-6736, hsa-mir-5787,
hsa-mir-5047, hsa-mir-660, hsa-mir-4644, hsa-mir-6855, hsa-mir-6778, hsa-mir-4668, hsa-mir-4762, hsa-mir-6841, hsa-mir-4738, hsa-mir-93, hsa-mir-6777, hsa-mir-6514, hsa-mir-7114, hsa-mir-3176, hsa-mir-6864, hsa-mir-4329, hsa-mir-6844, hsa-mir-6830, hsa-mir-4642, hsa-mir-630, hsa-mir-30a, hsa-mir-6816, hsa-mir-1908, hsa-mir-3659, hsa-mir-7974,
hsa-mir-4663, hsa-mir-2861, hsa-mir-4452, hsa-mir-6750, hsa-mir-6780a, hsa-mir-579, hsa-mir-6850, hsa-mir-3163, hsa-mir-6770-1, hsa-mir-6803, hsa-mir-4664, hsa-mir-30c-1, hsa-mir-25, hsa-mir-6800, hsa-mir-6818, hsa-mir-628, hsa-mir-2276, hsa-mir-1267, hsa-mir-600, hsa-mir-4673, hsa-mir-4730, hsa-mir-583, hsa-mir-6793, hsa-mir-8055, hsa-mir-2909,
hsa-mir-559, hsa-mir-4633, hsa-mir-26a-2, hsa-mir-4517, hsa-mir-6847, hsa-mir-424, hsa-mir-941-2, hsa-mir-4691, hsa-mir-4427, hsa-mir-5586, hsa-mir-4641, hsa-mir-4434, hsa-mir-3125, hsa-mir-591, hsa-mir-550a-1, hsa-mir-6727, hsa-let-7a-1, hsa-mir-95, hsa-mir-6870, hsa-mir-5582, hsa-mir-744, hsa-mir-548am, hsa-mir-621, hsa-mir-1296, hsa-mir-6832,
hsa-mir-4685, hsa-mir-5009, hsa-mir-378a, hsa-mir-10b, hsa-mir-5706, hsa-mir-6879, hsa-mir-937, hsa-mir-6766, hsa-mir-4764, hsa-mir-3116-1, hsa-mir-3658, hsa-mir-612, hsa-mir-3137, hsa-mir-3128, hsa-mir-6511a-1, hsa-mir-7111, hsa-mir-4798, hsa-mir-19a, hsa-mir-4428, hsa-mir-3943, hsa-mir-181d, hsa-mir-941-5, hsa-mir-7706, hsa-mir-6125, hsa-mir-455,
hsa-mir-6801, hsa-mir-3181, hsa-mir-5194, hsa-mir-1290, hsa-mir-3684, hsa-mir-4722, hsa-mir-4489, hsa-mir-3666, hsa-mir-3922, hsa-mir-589, hsa-mir-4793, hsa-mir-1178, hsa-mir-6888, hsa-mir-6805, hsa-mir-548b, hsa-mir-4700, hsa-mir-532, hsa-mir-345, hsa-mir-1539, hsa-let-7f-1, hsa-mir-4786, hsa-mir-6866, hsa-mir-4422, hsa-mir-1305, hsa-mir-33b,
hsa-mir-4519, hsa-mir-3912, hsa-mir-1343, hsa-mir-3199-2, hsa-mir-6743, hsa-mir-4308, hsa-let-7g, hsa-mir-3680-2, hsa-mir-3120, hsa-mir-5006, hsa-mir-4751, hsa-mir-6894, hsa-mir-6865, hsa-mir-556, hsa-mir-548h-3, hsa-mir-6859-3, hsa-mir-1306, hsa-mir-941-3, hsa-mir-1236, hsa-mir-6831, hsa-mir-4651, hsa-mir-3161, hsa-mir-7161, hsa-mir-450b, hsa-mir-301b,
hsa-mir-644a, hsa-mir-4285, hsa-mir-3611, hsa-mir-147b, hsa-mir-652, hsa-mir-450a-1, hsa-mir-3605, hsa-mir-1469, hsa-mir-6806, hsa-mir-7150, hsa-mir-4503, hsa-mir-3939, hsa-mir-1233-2, hsa-mir-6812, hsa-mir-3688-2, hsa-mir-548w, hsa-mir-1273d, hsa-mir-188, hsa-mir-6745, hsa-mir-6762, hsa-mir-31, hsa-mir-6883, hsa-mir-6070, hsa-mir-125a, hsa-mir-7844,
hsa-mir-4470, hsa-mir-5682, hsa-mir-1910, hsa-mir-4659a, hsa-mir-6792, hsa-mir-635, hsa-mir-4459, hsa-mir-6511b-1, hsa-mir-4698, hsa-mir-1909, hsa-mir-4720, hsa-mir-664b, hsa-mir-3680-1, hsa-mir-3121, hsa-mir-643, hsa-mir-8057, hsa-mir-6853, hsa-mir-6746, hsa-mir-101-1, hsa-mir-6854, hsa-mir-4274, hsa-mir-19b-1, hsa-mir-6856, hsa-mir-4779, hsa-mir-5690,
hsa-mir-1914, hsa-mir-6079, hsa-mir-32, hsa-mir-17, hsa-mir-3960, hsa-mir-4745, hsa-mir-7856, hsa-mir-3909, hsa-mir-7978, hsa-mir-5091, hsa-mir-3671, hsa-mir-4292, hsa-mir-6838, hsa-mir-7704, hsa-mir-500b, hsa-mir-1249, hsa-mir-99b, hsa-mir-3139, hsa-mir-6859-1, hsa-mir-320a, hsa-mir-6795, hsa-mir-30e, hsa-mir-8075, hsa-mir-128-1, hsa-mir-4729,
hsa-mir-103a-1, hsa-let-7i, hsa-mir-943, hsa-mir-5588, hsa-mir-550a-3, hsa-mir-6825, hsa-mir-130b, hsa-mir-6835, hsa-mir-7851, hsa-mir-4315-1, hsa-mir-1233-1, hsa-mir-6829, hsa-mir-4723, hsa-mir-103a-2, hsa-mir-638, hsa-mir-2278, hsa-mir-6794, hsa-mir-4512, hsa-mir-4713, hsa-mir-3122, hsa-mir-4467, hsa-mir-941-1, hsa-mir-4301, hsa-mir-597, hsa-mir-3936,
hsa-mir-3657, hsa-mir-340

Transcription factor: KAT6A (lysine acetyltransferase 6A)
